Gene set: SMAD15-AVCVR2A-PRcre up/down
Species: Homo sapiens
Database: Enrichr library Enrichr Users Contributed Lists 2020
Set type: gene lists contributed by users
Resource: https://maayanlab.cloud/Enrichr

Genes (1419):
ABCA5, ABI2, ABI3, ACADM, ACOT1, ACOT11, ACOT2, ACP5, ACRBP, ACSF2, ACSL4, ACSS1, ACSS3, ACTR3B, ADAM28, ADAMTS12, ADAMTS15, ADAR, ADARB1, ADGRG1, ADGRL3, ADHFE1, ADI1, ADRA1A, ADRB2,
AFF1, AFF2, AFF3, AGAP3, AGFG2, AGR2, AHI1, AIRN, AKT3, ALCAM, ALDH16A1, ALDH1L1, ALDH2, ALDH9A1, ALDOC, ALG9, ALKBH7, ALOX12, ALPL, ALS2CL, AMER1, AMIGO2, AMOTL1, AMPD3, ANGPT1,
ANGPTL1, ANK2, ANK3, ANKRD26, ANKRD50, ANKS6, ANO1, ANO9, ANTXR2, ANXA1, ANXA3, AP1M2, AP1S1, APBB1, APBB1IP, APBB2, APELA, APOD, AQP5, AREG, ARG1, ARHGAP15, ARHGAP22, ARHGAP31, ARHGEF16,
ARHGEF38, ARHGEF9, ARID1B, ARL14, ARL4C, ARL4D, ARL5B, ARMCX6, ARPC2, ARPC3, ARPC5, ARRB2, ARRDC1, ASB4, ASIC2, ASL, ASPA, ASPH, ATF2, ATF7, ATG101, ATP10B, ATP11A, ATP6V0A4, ATP6V1B2,
ATP6V1F, ATXN1, ATXN1L, AVL9, AVPI1, B3GAT3, B3GNT2, B4GALT6, BACE1, BAK1, BARX2, BBX, BCAP31, BCAT1, BCL2, BCL2L14, BCL2L15, BCO2, BCORL1, BDKRB2, BEX4, BLNK, BMP4, BOLA1, BRD4,
BSG, BTBD17, BTLA, C1QTNF7, C2CD4A, CABLES1, CACHD1, CACNG4, CACNG7, CADM1, CADM4, CADPS2, CALCA, CALM2, CALML3, CAMK1D, CAMK2A, CAMK2B, CAPN5, CAPSL, CARMN, CASP1, CASP12, CASP6, CAV1,
CBFA2T3, CBLC, CBR1, CCBE1, CCDC107, CCDC12, CCDC120, CCDC141, CCDC149, CCDC28A, CCDC88A, CCL11, CCL13, CCL2, CCL28, CCL8, CCP110, CCPG1, CCR2, CCR5, CD164, CD244, CD276, CD3G, CD47,
CD53, CD83, CD84, CD9, CD96, CDA, CDC42EP5, CDC50B, CDH1, CDH11, CDIP1, CDK18, CDK5RAP3, CDKL1, CEBPB, CELSR2, CEP68, CERK, CFAP74, CFB, CFI, CHAC2, CHAMP1, CHCHD10, CHD1,
CHGA, CHGB, CHMP2A, CHMP4B, CHMP4BP1, CHMP4C, CHST7, CHST8, CHURC1, CIB1, CISD3, CLCA1, CLCN5, CLDN10, CLDN15, CLDN7, CLIC1, CLINT1, CLIP1, CLN5, CLSTN1, CMAS, CMTM8, CNDP2, CNKSR1,
COL12A1, COL22A1, COL26A1, COL4A5, COL4A6, COLEC12, COLGALT2, COMMD4, COMMD7, COPE, COPZ1, COX14, COX5A, COX6A1, COX6B1, COX7A1, COX7A2, COX7A2P2, COX8A, COXFA4, CP, CPED1, CPLX2, CPM, CPNE1,
CPT1C, CPXM2, CRABP2, CRACR2A, CRB3, CREB3, CREB5, CRIP1, CRISPLD1, CRISPLD2, CRLF1, CRYBG1, CRYL1, CSNK1A1, CSRP2, CSTB, CTNND1, CTR9, CTSB, CTSC, CTSH, CTSW, CTTNBP2, CUEDC1, CUTA,
CXADR, CXCL14, CXCL17, CYB561, CYP1B1, CYP26A1, CYP39A1, CYSTM1, CYTH3, CYTL1, CYYR1, DAAM2, DAB2, DAD1, DAPK2, DBNL, DCAF11, DCLK1, DCLK3, DCN, DCTD, DCTN3, DDC, DDI2, DDR2,
DDX31, DEDD2, DENND1A, DENND2D, DENND4A, DENND5A, DEPTOR, DEXI, DGAT2, DHDH, DHTKD1, DIO1, DLG2, DLG4, DLX5, DLX6, DMXL2, DNAJB2, DNAJC1, DNPEP, DNTTIP1, DOCK6, DOLPP1, DPH3, DPH3P1,
DPP3, DRAM1, DRAXIN, DSC2, DSG2, DSP, DUBR, DUSP2, DUSP28, DYNC1I1, DYNC2H1, DZIP1, EBF1, EBP, ECEL1, ECSCR, ECT2, EDA2R, EDF1, EDN3, EDNRB, EFCAB14, EFEMP2, EFNA2, EFNB2,
EFNB3, EGFL7, EGFR, EHF, EIF2B4, EIF4E3, EIF4EBP3, EIF5A2, EIF6, ELAC2, ELF3, ELOVL2, ELOVL4, ELOVL7, EMC4, ENHO, ENSA, ENTPD3, ENTPD8, EOMES, EP300, EPCAM, EPDR1, EPHA4, EPHB3,
EPN1, EPN3, EPS15, EPS15L1, EPS8L2, EPSTI1, ERC1, ESRP2, ETS2, EVA1A, EVA1C, EXOC1, EXOC3L4, EYA2, EZR, F11R, F2R, F2RL1, F5, FAAH, FAM110A, FAM110C, FAM131B, FAM149A, FAM161A,
FAM167B, FAM171A2, FAM174B, FAM184B, FAM20A, FAM20C, FAM221A, FAM229B, FAM76A, FARP1, FARP2, FAT4, FAXC, FBF1, FBLIM1, FBXL12, FBXO17, FBXO30, FBXW4, FCGBP, FGD1, FGFRL1, FIBP, FILIP1, FJX1,
FKBP2, FLRT3, FMO1, FMR1, FOS, FOXJ1, FRAT2, FREM1, FRG1, FRK, FRMD3, FRMD4A, FRMD4B, FST, FUCA2, FUT1, FUT2, FUT2BP, FUT4, FZD1, FZD10, FZD2, FZD8, G6PC3, GAB3,
GABBR1, GABRP, GADD45A, GAL, GALE, GALNT12, GALNT3, GAS2L1, GAS7, GBP1, GBP2, GBP3, GBP4, GBP7, GDAP1L1, GDF11, GDF5, GDPD1, GFPT2, GGTA1, GIMAP5, GIPC1, GJB2, GJB3, GJB6,
GLI3, GMFG, GMPPA, GNA12, GNAI1, GNG2, GNG5, GNG5B, GNG7, GOLT1A, GPC6, GPD1, GPR160, GPR161, GPR171, GPR176, GPR39, GPR83, GPRC5A, GPRC5C, GRAMD1C, GRAMD4, GRB10, GRB7, GRHPR,
GRIA3, GRP, GSR, GSS, GTF2F2, GTPBP3, GUCY1A2, HAND2, HAP1, HAS2, HAS3, HEBP2, HECA, HEG1, HELZ, HERC1, HES1, HES6, HEXIM2, HGF, HGSNAT, HHAT, HHIPL1, HIF3A, HINT2,
HIP1, HMGCLL1, HMGXB4, HNRNPK, HOXA11, HOXA9, HOXB3, HOXB4, HOXB5, HOXB6, HOXB7, HOXD10, HOXD11, HOXD3, HOXD4, HOXD8, HPN, HPS1, HPS3, HRK, HS6ST1, HSH2D, HTRA1, HTRA2, IAPP,
ICA1, ID3, IER5, IFNE, IFNGR1, IFNLR1, IFT140, IGF1, IGF2BP2, IGSF5, IKZF1, IL13RA2, IL15RA, IL17RE, IL20RB, IL27RA, IL2RB, IMP3, INF2, ING4, INHBB, IQSEC1, IRF2BPL, ISCU, ISG20,
ISL1, ITGA8, ITGA9, ITGAX, ITGB8, ITM2A, ITM2C, JAK1, JAM2, JAZF1, JMJD1C, JPH1, JUP, KANK4, KAT6B, KBTBD11, KBTBD2, KBTBD8, KCNAB1, KCNAB2, KCND2, KCNG4, KCNH2, KCNIP3, KCNIP4,
KCNK1, KCTD1, KCTD4, KDM2B, KIF1B, KIFAP3, KLF12, KLF15, KLF9, KLHDC7A, KLHL14, KMO, KMT2D, KRT14, KRT15, KRT18, KRT19, KRT5, KRT7, KRT8, KRTCAP3, KYAT1, L3HYPDH, L3MBTL3, LACC1,
LAD1, LAMC3, LAMTOR2, LAMTOR4, LAP3, LCN2, LCORL, LDAH, LEF1, LIF, LIG3, LIX1L, LLGL2, LMO1, LMTK3, LONRF1, LPCAT4, LPGAT1, LPIN3, LRCH2, LRFN1, LRIG1, LRP4, LRRC1, LRRC26,
LRRC28, LRRC3, LRRC8D, LRRC8E, LRRN2, LSAMP, LSR, LTBP1, LY6G6D, LYPD6B, LYPLA2, LZTS3, MACC1, MACF1, MAGI1, MAGI3, MAL2, MAN2A2, MANBA, MANEA, MANSC1, MAOB, MAP2K1, MAP2K6, MAP3K1,
MAP3K7, MAP3K9, MAP7, MAP7D2, MAPK13, MAPK7, MARF1, MARK2, MARVELD2, MARVELD3, MASP1, MCHR1, MCM3AP, MCUR1, MDFI, MDN1, ME1, ME3, MECR, MED12, MED13, MED24, MEF2A, MEST, METTL8,
MFAP3, MFHAS1, MFSD6L, MGAT3, MIB2, MID1, MIF4GD, MISP, MKRN1, MKRN2OS, MKRN4P, MLPH, MME, MMP19, MOB2, MOCOS, MOGAT2, MPP1, MPV17L2, MPZL2, MPZL3, MRAS, MRGBP, MRPL43, MRPL44,
MRPL54, MRPS10, MRPS16, MRPS34, MRPS6, MSC, MSLN, MSR1, MSRB2, MTA3, MTG1, MTLN, MTOR, MTR, MUC1, MUC20, MUC4, MVP, MX1, MX2, MYB, MYCL, MYCLP1, MYCN, MYH14,
MYL12A, MYL12B, MYL4, MYL6, MYO1B, MYO1E, MYO3B, MYO5A, MYO5C, MYO9A, NAALAD2, NAGK, NAP1L2, NAPEPLD, NARF, NCDN, NCOA1, NCOR1, NCS1, NDP, NDUFA1, NDUFA11, NDUFA13, NDUFA2, NDUFAF1,
NDUFAF3, NDUFB3, NDUFC1, NEDD4, NEDD4L, NEDD8, NEDD9, NEO1, NF1, NFATC1, NFE2L1, NFE2L3, NFIL3, NFX1, NGRN, NHSL1, NHSL2, NINJ1, NIPAL2, NIPSNAP3A, NIPSNAP3B, NKAIN1, NKAIN3, NKG7, NLGN3,
NME3, NME4, NMI, NOG, NOXA1, NOXO1, NPHP1, NPHP4, NPM1, NR0B1, NR2F2, NR6A1, NRG1, NRG2, NRTN, NSG1, NT5E, NTF3, NUDT22, NUDT6, NUP214, NUPR1, NXN, NYNRIN, OARD1,
OCLN, OGDHL, OLFML2A, OLFML2B, OMD, ORC2, ORC3, ORC6, ORMDL2, OSGIN1, OSR2, OSTF1, OTUB2, OXTR, PACS1, PADI1, PADI4, PAK1, PALLD, PAM, PARD3B, PARD6B, PARD6G, PAX8, PBX1,
PCBP3, PCOLCE2, PCSK1, PCSK1N, PCSK5, PDE1A, PDE3A, PDGFA, PDGFD, PDGFRA, PDLIM3, PDS5B, PEF1, PEMT, PENK, PEPD, PERP, PFKFB3, PFN2, PGA3, PGA4, PGA5, PGBD5, PGD, PHC3,
PHKB, PHKG2, PHYHIP, PI15, PICK1, PID1, PIEZO2, PIGG, PIGR, PIH1D1, PIK3C3, PIK3CD, PIN4, PIP4K2B, PITRM1, PKNOX2, PKP2, PKP3, PKP4, PLA2G12A, PLA2G4A, PLCD3, PLCH2, PLCL1, PLEK,
PLEK2, PLEKHA5, PLEKHA6, PLEKHO2, PNCK, POFUT3, POFUT4, POGZ, POLR1D, POLR2J, POLR2J2, POLR2J3, POMGNT2, POR, POU2F1, POU2F2, PPFIA2, PPFIBP1, PPIP5K1, PPM1E, PPM1F, PPM1H, PPP1R14B, PPP1R14D, PPP1R18,
PPP1R1B, PPP1R3C, PPP1R3E, PPP2CB, PPP2R2B, PPP2R5C, PPP3CC, PPP4C, PPRC1, PPT1, PRDM1, PRDM8, PRELID2, PREX2, PRICKLE1, PRICKLE2, PRKCSH, PRKCZ, PRKD2, PRNP, PROSER2, PROSER3, PRR15L, PRRT2, PRSS23,
PRSS8, PRTG, PRXL2A, PSD2, PSMD3, PSMD4, PSME2, PTCH1, PTCH2, PTEN, PTH1R, PTN, PTPA, PTPN22, PTPN3, PTPN7, PTPRG, PTS, PTX3, PVT1, PYGO1, PYROXD1, QRSL1, QTRT2, R3HCC1,
R3HCC1L, R3HDM4, RAB11FIP1, RAB11FIP3, RAB17, RAB19, RAB20, RAB25, RAB39B, RAB8B, RAD51C, RAD54L2, RAI1, RAI2, RALY, RAMP3, RAP1GAP, RAPH1, RARRES2, RASAL1, RASAL2, RASSF1, RASSF10, RASSF3, RASSF6,
RASSF7, RBMS2, RBP7, REP15, RESP18, RFTN1, RFX5, RGL3, RGS12, RGS2, RGS22, RGS3, RGS9, RHBDL1, RHBDL2, RHOB, RHPN2, RHPN2P1, RIC1, RIIAD1, RIPK4, RMDN2, RNF123, RNF130, RNF144B,
RNF150, RNF157, RNF180, RNF181, RNF182, RNF227, RNF43, RNF5, RNPEP, ROBO2, ROMO1, ROR1, RORB, RP1, RPP21, RPS24, RPS6KA5, RRP8, RTN4, RUNX1T1, RUSC1, RUSC2, RXRB, S100A10, S100A11,
S100A4, S100PBP, SACK1A, SACK1H, SACS, SALL2, SAMD10, SAMD3, SATB1, SBSPON, SCAP, SCARA3, SCARB1, SCG2, SCG5, SCGN, SCMH1, SCML2, SCML4, SCN2B, SCN4B, SCT, SCX, SDK2, SEC11C,
SEC16B, SEL1L3, SELE, SEMA3F, SEMA5A, SENP7, SERPINA9, SERPINB11, SERPINI1, SERTAD4, SFN, SFRP2, SFRP5, SFT2D1, SFTPD, SGSM1, SH2B2, SH2B3, SH2D4A, SH2D4B, SH3BGR, SH3BP1, SH3GLB2, SHB, SHISA2,
SHISA3, SHROOM2, SHROOM4, SIGIRR, SIL1, SIMC1, SIN3B, SIX1, SIX4, SKA2, SLC14A1, SLC15A2, SLC17A9, SLC19A1, SLC25A13, SLC25A26, SLC25A45, SLC26A4, SLC27A1, SLC27A2, SLC28A3, SLC2A13, SLC2A6, SLC30A4, SLC34A2,
SLC35A2, SLC35B3, SLC35C1, SLC35G1, SLC38A4, SLC39A2, SLC39A8, SLC40A1, SLC41A3, SLC44A2, SLC44A4, SLC48A1, SLC67A1, SLC6A6, SLC7A11, SLC7A8, SLC9A5, SLCO3A1, SLIRP, SLIT3, SMAGP, SMARCA1, SMARCD3, SMC5, SMCO3,
SMCR8, SMDT1, SMIM13, SMIM41, SMO, SMOC1, SNAI1, SNAI2, SNED1, SNHG20, SNTB2, SNX1, SNX29, SNX29P2, SNX30, SNX7, SORBS3, SOX12, SOX5, SOX7, SOX9, SPATS2, SPEG, SPHK2, SPIN1,
SPIN4, SPINK1, SPINT1, SPINT2, SPIRE1, SPNS2, SPOCK2, SPON2, SPTBN2, SRCAP, SRP14, SRPX2, SRRM2, SSH2, SSPN, SSR4, SSU72, ST14, ST3GAL1, ST6GALNAC2, ST6GALNAC4, ST8SIA2, ST8SIA4, ST8SIA6, STAC2,
STAG1, STAP2, STARD10, STARD13, STARD9, STC1, STC2, STEAP1, STEAP1B, STIL, STRADB, STX11, STX1B, STXBP2, STXBP6, SULT1A1, SULT1A2, SULT1A3, SULT1A4, SULT1C2, SVOPL, SYNDIG1L, SYNE1, SYNE4, SYNGR2,
SYT15, SYT15B, TACC1, TACSTD2, TAL1, TALDO1, TAOK2, TAOK3, TBC1D1, TBC1D12, TBC1D14, TBC1D16, TBC1D2, TBC1D23, TBCA, TBX1, TCAF1, TCF23, TCP11L1, TDO2, TEN1, TENM3, TET1, TEX15, TEX2,
TEX9, TFAP4, TFPI, TFPI2, TGFB2, TGIF2, THRA, THSD7A, TIAM2, TIPARP, TJP3, TLCD2, TLE1, TLR9, TMBIM6, TMC4, TMCO6, TMED4, TMED6, TMEM100, TMEM102, TMEM107, TMEM125, TMEM132E, TMEM141,
TMEM171, TMEM176B, TMEM184A, TMEM184C, TMEM200A, TMEM200C, TMEM201, TMEM213, TMEM231, TMEM238, TMEM26, TMEM260, TMEM266, TMEM45B, TMEM50B, TMEM54, TMEM79, TMLHE, TMOD2, TMPRSS2, TMPRSS4, TMPRSS6, TMUB1, TNFRSF19, TNFSF13,
TNRC6B, TOX3, TPD52, TPRN, TRABD, TRADD, TRAF5, TRAM2, TRIM36, TRO, TRPV4, TRPV6, TRUB1, TSC22D1, TSC22D2, TSHZ1, TSHZ2, TSHZ3, TSPAN1, TSPAN11, TSPAN14, TSPAN33, TSPAN4, TSPAN5, TSPAN8,
TSR2, TST, TTC19, TTC21B, TTC22, TTC39A, TTC39C, TTC5, TTC9, TTLL1, TUB, TUBA4A, UBALD1, UBALD2, UBAP2L, UBE2B, UBL5, UBN1, UBXN1, UBXN10, UFC1, UGGT2, ULBP1, ULBP2, ULBP3,
ULK2, ULK4, UQCR11, USP2, USP40, USP43, USP54, UST, UTP25, VAMP8, VASH2, VAV3, VCAN, VDAC2, VGLL3, VGLL4, VIT, VNN1, VPS13B, VPS25, VPS28, VPS45, VPS54, VSIG10, VSTM2B,
VSTM2L, VSTM4, VTCN1, WASF3, WDR1, WDR19, WDR36, WDR72, WFDC2, WFS1, WNT6, WNT7B, WWC1, XPO6, YDJC, YLPM1, ZBED3, ZBTB16, ZBTB25, ZBTB38, ZBTB4, ZBTB43, ZBTB46, ZC3H10, ZC3H11A,
ZC3H11B, ZC3H12B, ZC3H7B, ZC3HAV1L, ZCCHC2, ZCCHC3, ZCCHC7, ZEB2, ZFP36L2, ZFP57, ZFPL1, ZFYVE26, ZFYVE9, ZHX1, ZKSCAN5, ZMAT5, ZMYM3, ZMYM6, ZRANB3
